Organism: Aspergillus nidulans FGSC A4
Source: Gene Ontology annotations
Aspect: biological process
Evidence codes: IBA biological aspect of ancestor

Genes annotated directly (1):
- ANIA_00591 (FMN adenylyltransferase): involved in, IBA

GO term: FAD biosynthetic process
The chemical reactions and pathways resulting in the formation of FAD, the oxidized form of flavin-adenine dinucleotide.
Identifier: GO:0006747
Synonyms: FAD anabolism; FAD biosynthesis; FAD formation; FAD synthesis; oxidized flavin adenine dinucleotide biosynthesis; oxidized flavin adenine dinucleotide biosynthetic process
Parent terms: is a FAD metabolic process; is a flavin adenine dinucleotide biosynthetic process
